vesicle-mediated transport
Homo sapiens, Harmonizome dataset GO Biological Process Annotations 2023

A cellular transport process in which transported substances are moved in membrane-bounded vesicles; transported substances are enclosed in the vesicle lumen or located in the vesicle membrane. The process begins with a step that directs a substance to the forming vesicle, and includes vesicle budding and coating. Vesicles are then targeted to, and fuse with, an acceptor membrane. (Gene Ontology, GO_0016192)

Link: http://amigo.geneontology.org/amigo/term/GO_0016192
Set type: biological process
Association: gene-biological process associations from curated gene annotations
Measurement: association by literature curation

Genes (412):
ABCA1, ACTR1A, ADRB2, AGAP2, AHI1, AKTIP, ALMS1, ALS2, ALS2CL, AMPH, ANK1, ANKFY1, ANXA2, ANXA8, ANXA8L1, AP1B1, AP1G1, AP1G2, AP1M1, AP1M2, AP1S1, AP1S2, AP1S3, AP2A1, AP2A2,
AP2B1, AP2M1, AP2S1, AP3B1, AP3B2, AP3D1, AP3M1, AP3M2, AP3S1, AP3S2, AP4B1, AP4E1, AP4M1, AP4S1, AP5B1, AP5M1, AP5S1, AP5Z1, APP, ARAP3, ARF1, ARF3, ARF4, ARF5, ARF6,
ARFGAP3, ARFGEF1, ARHGAP1, ARL1, ARL11, ARL14, ARL17A, ARL4A, ARL4D, ARL5A, ARL5B, ARL5C, ARL6, ATG14, ATP6V1H, ATP9A, ATP9B, BECN1, BECN2, BIN1, BIN3, BLOC1S1, BLOC1S2, BLTP1, C9orf72,
CACFD1, CADPS, CADPS2, CALY, CATSPERT, CAV2, CAV3, CCL14, CCL3, CCL5, CCL8, CCR1, CCZ1, CCZ1B, CDC42, CDK16, CECR2, CEP83, CHM, CHML, CHMP1A, CHMP1B, CHMP2A, CHMP2B, CHMP3,
CHMP4A, CHMP4BP1, CHMP4C, CHMP5, CHMP6, CHMP7, CLEC16A, CLINT1, COMMD1, CORO1C, CPLX1, CPNE1, CSNK1D, CSNK1E, CSNK1G1, CSNK1G2, CSNK1G3, CTAGE1, CTAGE15, CTAGE4, CTAGE6, CTAGE8, CTAGE9, CYTH1, CYTH2,
CYTH3, DCLK1, DEFA6, DENND1A, DENND1B, DENND1C, DENND3, DNAJC5, DNER, DNM1, DNM2, DNM3, DOC2A, DOC2B, DPY30, DPYSL2, DTX3L, EEA1, EHD1, EHD2, EHD3, EHD4, ENTHD1, EPG5, EPN1,
EPN2, EPN3, EPS15, EPS15L1, EQTN, EXOC2, EXOC3, EXOC3L1, EXOC3L4, EXOC4, EXOC5, EXOC6, EXOC6B, EXOC7, EXOC8, EXPH5, FHIP1B, FMN2, FNBP1L, GDI1, GDI2, GOLGA4, GOLGA5, GOSR1, GOSR2,
GPRASP1, HEATR5A, HEATR5B, HGS, HIP1, HIP1R, HMGXB4, HOOK1, HOOK2, HOOK3, IFT27, INPPL1, IRAG2, ITSN1, ITSN2, JAGN1, KALRN, KIF13A, KIF1A, KIF1B, KIF1C, KIF5A, KXD1, LAMTOR1, LDLR,
LOC107984156, LRP12, LRP2, LRP8, LRRC7, LRRK2, M6PR, MAPK8IP1, MAPK8IP3, MGRN1, MIA2, MIA3, MIB1, MICALL1, MITD1, MTM1, MYCBPAP, MYL1, MYO1E, MYO5A, MYO5B, MYO6, NAPA, NCALD, NCKIPSD,
NECAP1, NECAP2, NLRP5, NSF, NSG1, NSG2, OCIAD1, OCIAD2, OSBPL1A, PICALM, PIK3C2A, PIK3C3, PIK3R4, PIP4K2A, PLEKHF1, PLEKHF2, PLIN3, POPDC1, PRKCI, PRKD1, PRSS12, PXK, RAB10, RAB11A, RAB11FIP3,
RAB12, RAB13, RAB14, RAB17, RAB1A, RAB22A, RAB25, RAB27A, RAB27B, RAB2A, RAB2B, RAB30, RAB34, RAB35, RAB36, RAB39A, RAB39B, RAB3A, RAB3IL1, RAB3IP, RAB43, RAB44, RAB4A, RAB4B, RAB5A,
RAB5B, RAB5C, RAB7A, RAB7B, RABEP1, RALBP1, RASEF, RASSF9, RBSN, REPS1, REPS2, RHOB, RHOBTB1, RHOBTB2, RHOJ, RHOQ, RHOU, RHOV, RILP, RIN3, RINL, RPH3A, RPH3AL, RUBCN, S100A10,
SCARA5, SCFD2, SCRIB, SCRN1, SEPTIN9, SGSM3, SLC10A7, SNAP23, SNAP25, SNAP29, SNAP47, SNAPIN, SNF8, SNX16, SNX17, SNX18, SNX27, SNX33, SNX9, SORT1, SPAG9, SPIRE1, SPIRE2, SPTBN2, SPTBN4,
SQSTM1, STAB2, STEAP2, STX10, STX11, STX12, STX16, STX17, STX19, STX1A, STX1B, STX2, STX3, STX4, STX5, STX6, STX7, STX8, STXBP1, STXBP2, STXBP3, SYP, SYT11, SYT4, SYT7,
SYTL1, SYTL2, SYTL3, SYTL4, SYTL5, TBC1D23, TBC1D2B, TBC1D4, TBC1D8B, TGFBRAP1, TINAGL1, TMCC1, TMED10, TMED2, TNFAIP2, TOM1, TRAK1, TRIM23, TSC2, TSG101, TSNARE1, TVP23A, TVP23B, TVP23C, UEVLD,
USP6NL, UVRAG, VAMP1, VAMP2, VAMP3, VAMP7, VAMP8, VIPAS39, VPS11, VPS13B, VPS16, VPS18, VPS33A, VPS33B, VPS39, VPS41, VPS45, VPS4A, VPS4B, VPS51, VTA1, VTI1B, WASH2P, WASH3P, WASH4P,
WASH6P, WASHC1, WASHC2A, WASHC2C, WASHC3, WASHC4, WASHC5, WASL, WIPF3, ZFYVE16, ZFYVE27, ZFYVE9
